Organism: Homo sapiens
Source: miEAA, NPInter mature

microRNAs (1):
hsa-miR-106a-3p

microRNA set: AC069277.2
